# Digestive System Neoplasms

Organism: Homo sapiens
Source: miEAA, HMDD precursor

microRNAs (14):
- hsa-let-7a-1
- hsa-let-7a-2
- hsa-let-7a-3
- hsa-let-7b
- hsa-let-7c
- hsa-let-7d
- hsa-let-7e
- hsa-let-7f-1
- hsa-let-7f-2
- hsa-let-7g
- hsa-let-7i
- hsa-mir-146a
- hsa-mir-21
- hsa-mir-34b
